Organism: Xenopus laevis
Source: Gene Ontology annotations
Aspect: biological process
Evidence codes: IEA electronic annotation

Genes annotated directly (1):
- celsr2.L (cadherin EGF LAG seven-pass G-type receptor 2 L homeolog): acts upstream of or within, IEA

GO term: calcium-dependent cell-cell adhesion
The attachment of one cell to another cell via adhesion molecules that require the presence of calcium for the interaction.
Identifier: GO:0016339
Parent terms: is a cell-cell adhesion
